Organism: Homo sapiens
Source: Probes & Drugs

Targets (34):
- ADRA1A (adrenoceptor alpha 1A): biochemical pActivity 9.3
- ALDH1A1 (aldehyde dehydrogenase 1 family member A1): biochemical pActivity 4.7
- CYP3A4 (cytochrome P450 family 3 subfamily A member 4): biochemical pActivity 4.5
- DRD1 (dopamine receptor D1): biochemical pActivity 6.68
- DRD2 (dopamine receptor D2): biochemical pActivity 8.85
- FTL (ferritin light chain): biochemical pActivity 5.35
- GMNN (geminin DNA replication inhibitor): biochemical pActivity 4.6
- HTR1A (5-hydroxytryptamine receptor 1A): antagonist; biochemical pActivity 7.95; cellular pActivity 8.32
- HTR1B (5-hydroxytryptamine receptor 1B): inverse agonist; biochemical pActivity 7.8
- HTR1D (5-hydroxytryptamine receptor 1D): inverse agonist; biochemical pActivity 7.75
- HTR1E (5-hydroxytryptamine receptor 1E): antagonist; biochemical pActivity 6.85
- HTR1F (5-hydroxytryptamine receptor 1F): antagonist; biochemical pActivity 6.2
- HTR2A (5-hydroxytryptamine receptor 2A): antagonist; biochemical pActivity 8.5; cellular pActivity 7.98
- HTR2B (5-hydroxytryptamine receptor 2B): antagonist; biochemical pActivity 8.95
- HTR2C (5-hydroxytryptamine receptor 2C): inverse agonist; biochemical pActivity 8.4; cellular pActivity 9.42
- HTR5A (5-hydroxytryptamine receptor 5A): antagonist; biochemical pActivity 8.7
- HTR5BP (5-hydroxytryptamine receptor 5B, pseudogene): biochemical pActivity 7.45
- HTR6 (5-hydroxytryptamine receptor 6): antagonist; biochemical pActivity 8.8; cellular pActivity 8.7
- HTR7 (5-hydroxytryptamine receptor 7): antagonist; biochemical pActivity 8.9; cellular pActivity 8.88
- HTT (huntingtin): biochemical pActivity 4.45
- KMT2A (lysine methyltransferase 2A): biochemical pActivity 5.12
- LMNA (lamin A/C): biochemical pActivity 5.1
- MAPK1 (mitogen-activated protein kinase 1): biochemical pActivity 4.4
- MAPT (microtubule associated protein tau): biochemical pActivity 4.7
- MEN1 (menin 1): biochemical pActivity 5.12
- MTOR (mechanistic target of rapamycin kinase): cellular pActivity 4.73
- NFO: biochemical pActivity 4.95
- NPSR1 (neuropeptide S receptor 1): biochemical pActivity 4.6
- PDLIM7 (PDZ and LIM domain 7): cellular pActivity 4.81
- PMP22 (peripheral myelin protein 22): biochemical pActivity 4.72
- RAD52 (RAD52 DNA repair protein): biochemical pActivity 4.73
- RORC (RAR related orphan receptor C): biochemical pActivity 5.0
- TP53 (tumor protein p53): biochemical pActivity 4.6
- US28: cellular pActivity 6.46

Compound: methiothepin
